# stamen, flower

Organism: Oryza sativa
Source: Plant Cell Marker DataBase
Tissue: flower

Markers, experimental evidence (4):
- LOC_Os05g34940: PMID 18378529
- LOC_Os01g66030: PMID 18378529
- LOC4330328 (MADS-box transcription factor 6-like): PMID 31806675
- LOC4332059 (MADS-box transcription factor 1-like): PMID 31806675

Plant Ontology: PO:0009029
